# KitReceptor

Organism: Homo sapiens
Source: Institute of Bioinformatics, Enrichment Map gene sets

Genes (60):
- ATF2 (activating transcription factor 2)
- CBL (Cbl proto-oncogene)
- CLTC (clathrin heavy chain)
- CRK (CRK proto-oncogene, adaptor protein)
- CRKL (CRK like proto-oncogene, adaptor protein)
- CSF2RB (colony stimulating factor 2 receptor subunit beta)
- DOK1 (docking protein 1)
- EIF4EBP1 (eukaryotic translation initiation factor 4E binding protein 1)
- EP300 (EP300 lysine acetyltransferase)
- EPOR (erythropoietin receptor)
- FES (FES proto-oncogene, tyrosine kinase)
- FGR (FGR proto-oncogene, Src family tyrosine kinase)
- FYN (FYN proto-oncogene, Src family tyrosine kinase)
- GRAP (GRB2 related adaptor protein)
- GRB2 (growth factor receptor bound protein 2)
- GRB7 (growth factor receptor bound protein 7)
- GSK3B (glycogen synthase kinase 3 beta)
- GYS1 (glycogen synthase 1)
- HRAS (HRas proto-oncogene, GTPase)
- IL7R (interleukin 7 receptor)
- INPP5D (inositol polyphosphate-5-phosphatase D)
- JAK3 (Janus kinase 3)
- JUN (Jun proto-oncogene, AP-1 transcription factor subunit)
- KIT (KIT proto-oncogene, receptor tyrosine kinase)
- KITLG (KIT ligand)
- LYN (LYN proto-oncogene, Src family tyrosine kinase)
- MAD2L1 (mitotic arrest deficient 2 like 1)
- MAPK1 (mitogen-activated protein kinase 1)
- MAPK14 (mitogen-activated protein kinase 14)
- MAPK8 (mitogen-activated protein kinase 8)
- MATK (megakaryocyte-associated tyrosine kinase)
- MTOR (mechanistic target of rapamycin kinase)
- PIK3CA (phosphatidylinositol-4,5-bisphosphate 3-kinase catalytic subunit alpha)
- PIK3R1 (phosphoinositide-3-kinase regulatory subunit 1)
- PIK3R2 (phosphoinositide-3-kinase regulatory subunit 2)
- PLCG1 (phospholipase C gamma 1)
- PRKCA (protein kinase C alpha)
- PRKCB (protein kinase C beta)
- PTPN11 (protein tyrosine phosphatase non-receptor type 11)
- PTPRU (protein tyrosine phosphatase receptor type U)
- RAF1 (Raf-1 proto-oncogene, serine/threonine kinase)
- RELA (RELA proto-oncogene, NF-kB subunit)
- RPS6 (ribosomal protein S6)
- RPS6KA1 (ribosomal protein S6 kinase A1)
- RPS6KB1 (ribosomal protein S6 kinase B1)
- SHC1 (SHC adaptor protein 1)
- SOCS1 (suppressor of cytokine signaling 1)
- SOCS4 (suppressor of cytokine signaling 4)
- SOCS5 (suppressor of cytokine signaling 5)
- SOCS6 (suppressor of cytokine signaling 6)
- SOS1 (SOS Ras/Rac guanine nucleotide exchange factor 1)
- SPRED1 (sprouty related EVH1 domain containing 1)
- SRC (SRC proto-oncogene, non-receptor tyrosine kinase)
- STAT1 (signal transducer and activator of transcription 1)
- STAT5B (signal transducer and activator of transcription 5B)
- TEC (tec protein tyrosine kinase)
- TNFRSF10A (TNF receptor superfamily member 10a)
- WAS (WASP actin nucleation promoting factor)
- WIPF1 (WAS/WASL interacting protein family member 1)
- YES1 (YES proto-oncogene 1, Src family tyrosine kinase)
